SEC10
Saccharomyces cerevisiae, YeastEnrichr library PPI Hubs BioGRID 2018

Set type: interaction partners of the named gene

Genes (76):
- EXO84 (exocyst subunit EXO84)
- RVS167 (amphiphysin)
- DJP1 (Djp1p)
- ARC1 (Arc1p)
- DYN1 (dynein heavy chain)
- SSC1 (Hsp70 family ATPase SSC1)
- DHH1 (DExD/H-box ATP-dependent RNA helicase DHH1)
- SEC8 (exocyst subunit SEC8)
- LSP1 (lipid-binding protein LSP1)
- VPS54 (Vps54p)
- TIM13 (protein translocase subunit TIM13)
- MYO2 (myosin 2)
- MIY3 (Miy3p)
- SEC5 (exocyst subunit SEC5)
- HHT2 (histone H3)
- SSE1 (adenyl-nucleotide exchange factor SSE1)
- RTT103 (Rtt103p)
- SEC3 (GTP-Rho binding exocyst subunit SEC3)
- SEC6 (SNARE-binding exocyst subunit SEC6)
- VMA4 (H(+)-transporting V1 sector ATPase subunit E)
- HSP60 (chaperone ATPase HSP60)
- MRPL13 (mitochondrial 54S ribosomal protein mL50 MRPL13)
- VAM7 (Vam7p)
- KRE2 (alpha-1,2-mannosyltransferase KRE2)
- SSB1 (Hsp70 family ATPase SSB1)
- NCP1 (NADPH--hemoprotein reductase)
- HDA2 (Hda2p)
- PSA1 (mannose-1-phosphate guanylyltransferase)
- CDC3 (septin CDC3)
- CDC19 (pyruvate kinase CDC19)
- DED1 (DEAD-box ATP-dependent RNA helicase DED1)
- ACT1 (actin)
- GDA1 (guanosine diphosphatase)
- NUP60 (FG-nucleoporin NUP60)
- PIB2 (Pib2p)
- TEF1 (translation elongation factor EF-1 alpha)
- MNN5 (alpha-1,2-mannosyltransferase MNN5)
- RVB1 (RuvB family ATP-dependent DNA helicase pontin)
- GUS1 (glutamate--tRNA ligase GUS1)
- SRV2 (adenylate cyclase-binding protein)
- SSA2 (Hsp70 family chaperone SSA2)
- EXO70 (GTP-Rho binding exocyst subunit EXO70)
- ISW1 (chromatin-remodeling ATPase ISW1)
- SSA1 (Hsp70 family ATPase SSA1)
- SEC10 (exocyst subunit SEC10)
- YGR130C (uncharacterized protein)
- TEF2 (translation elongation factor EF-1 alpha)
- NNF2 (Nnf2p)
- RTN1 (Rtn1p)
- CCR4 (CCR4-NOT core exoribonuclease subunit CCR4)
- HHT1 (histone H3)
- LAT1 (dihydrolipoyllysine-residue acetyltransferase)
- SEC2 (guanine nucleotide exchange factor SEC2)
- BEM1 (phosphatidylinositol-3-phosphate-binding protein BEM1)
- KTR6 (putative mannosyltransferase)
- TIM11 (F1F0 ATP synthase subunit e)
- IMD3 (IMP dehydrogenase IMD3)
- SEC1 (Sec1p)
- MCR1 (cytochrome-b5 reductase)
- KAR2 (Hsp70 family ATPase KAR2)
- TIM44 (protein translocase subunit TIM44)
- PDB1 (pyruvate dehydrogenase (acetyl-transferring) subunit E1 beta)
- GLT1 (glutamate synthase (NADH))
- ATG42 (carboxypeptidase C)
- PDA1 (pyruvate dehydrogenase (acetyl-transferring) subunit E1 alpha)
- SNC2 (SNAP receptor SNC2)
- VAM6 (Vam6p)
- MUM2 (Mum2p)
- RPP2A (ribosomal protein P2 RPP2A)
- CYT1 (ubiquinol--cytochrome-c reductase catalytic subunit CYT1)
- HSC82 (Hsp90 family chaperone HSC82)
- PUF3 (mRNA-binding protein PUF3)
- SEC15 (Rab GTPase-binding exocyst subunit SEC15)
- CLC1 (clathrin light chain CLC1)
- PIL1 (lipid-binding protein PIL1)
- ATP7 (F1F0 ATP synthase subunit d)
